Organism: Homo sapiens
Source: DisGeNET, all sources
Class: Disease or Syndrome

Score 0.3 or more (6):
KRT5 KRT14 EXPH5 DST ITGB4 PLEC

Score below 0.1, mostly text-mined (24):
NAT9 COL17A1 KLHL24 KRT1 VIM ACTB DES FN1 GFAP HSP90AA1 IL2 IL6 CXCL8 IVL KRT9 KRT10 KRT17 MMP9 MAPK8 TNF PLOD3 TGM5 CPSF4 BHLHE23

Disease: Epidermolysis Bullosa Simplex
UMLS: C0079298
